abolished ribosome binding
Schizosaccharomyces pombe, PomBase single-locus phenotype annotations

A molecular function phenotype in which ribosome binding by a gene product does not occur. The affected gene product may be encoded by the mutated gene, or by a different gene.

Identifier: FYPO:0003297
Synonyms: ribosome binding abolished
Parent terms: is a abolished protein-protein interaction

Genes whose perturbation gives this phenotype (2):
- cpc2 (40S ribosomal protein RACK1): cpc2-R36D,K38E (amino_acid_mutation, Not assayed or wild type, Western blot assay) PMID:23671279
- rps2302 (40S ribosomal protein uS12): rps2302-GFP (fusion_or_chimera, Not assayed or wild type, microscopy) PMID:29083304
